GO term: intestinal type N enteroendocrine cell differentiation
Species: Macaca mulatta
Database: Gene Ontology annotations
Description: The process in which relatively unspecialized cells acquire specialized structural and/or functional features of an intestinal type N enteroendocrine cell. Intestinal type N enteroendocrine cells are found in the ileum and jejunum and secrete neurotensin.
Identifier: GO:7770024
Parent terms: is a enteroendocrine cell differentiation; is a intestinal epithelial cell differentiation
Aspect: biological process
Evidence codes: IEA electronic annotation

Genes annotated directly (1):
- ARX (aristaless related homeobox): involved in, IEA
